Abnormal Thymus Topology MP:0013936
Mus musculus, Enrichr library MGI Mammalian Phenotype Level 4 2024

Set type: genes associated with a phenotype
Resource: http://www.informatics.jax.org/

Genes (9):
Prmt7, Sh3pxd2a, Psph, Brd2, MORC2, Tulp4, H13, Atg16l1, Col4a2
